transcription coactivator binding (GO:0001223)
Caenorhabditis elegans, WormEnrichr library Coexpression Predicted GO Molecular Function 2018

Set type: genes predicted for the term from their co-expression with genes already linked to it

Genes (119):
aakb-1, aat-3, aex-3, alg-1, alr-1, asd-2, atf-2, atf-6, atgp-1, B0198.3, blmp-1, C17H11.6, ceh-20, ceh-34, ceh-37, cest-17, cst-1, cwn-1, cwn-2, daf-19, daf-3, dct-1, dep-1, dlg-1, dpy-27,
dsh-1, dve-1, ebax-1, efn-2, egl-30, egl-46, elt-3, elt-6, epg-7, exc-9, eya-1, F14B4.1, F40B5.2, F43B10.1, F47G4.4, gid-2, grdn-1, hbl-1, hif-1, his-71, hrpa-2, hst-3.2, inx-12, inx-13, inx-5,
jmjd-3.1, kin-20, klc-2, kpc-1, ldb-1, let-526, let-60, lgl-1, lin-1, lin-17, lit-1, madd-2, mdt-15, mec-8, mig-10, mig-15, mps-2, myrf-2, nab-1, nhr-25, nhr-43, nsy-1, nsy-4, osg-1, pat-4,
pat-9, pdi-2, peb-1, pha-4, pkn-1, pmk-3, pptr-1, pros-1, ptp-3, ptrn-1, puf-9, R03E9.2, rabr-1, rgl-1, rho-1, rrc-1, saeg-2, scpl-3, sek-1, sem-4, sfrp-1, sma-9, soc-2, sup-12, syd-2,
syd-9, syg-2, sym-2, tag-196, tmc-2, ttx-1, ttyh-1, twf-2, unc-115, unc-120, unc-130, unc-5, unc-51, unc-53, unc-73, unc-97, Y67D8C.9, ZC190.4, zfp-1
